MRPS34
Homo sapiens, miEAA, NPInter mature

microRNAs (6):
- hsa-miR-124-3p
- hsa-miR-1275
- hsa-miR-23a-3p
- hsa-miR-486-3p
- hsa-miR-506-3p
- hsa-miR-625-3p
